Charcot-Marie-Tooth disease axonal type 2F
Caenorhabditis elegans, Alliance of Genome Resources disease annotations

A Charcot-Marie-Tooth disease type 2 that has material basis in mutation in the gene encoding heat-shock 27-kD protein-1 (HSPB1).

Identifier: DOID:0110163
Synonyms: autosomal dominant Charcot-Marie-Tooth disease type 2F; Charcot-Marie-Tooth disease, neuronal, type 2F; Charcot-Marie-Tooth disease type 2F; Charcot-Marie-Tooth neuronal type 2F; Charcot-Marie-Tooth neuropathy, type 2F; CMT 2F
Parent terms: is a Charcot-Marie-Tooth disease type 2; is a autosomal dominant disease
Evidence codes: IEA electronic annotation

Associated genes (4):
- ZK1128.7 (SHSP domain-containing protein): implicated via orthology, IEA based on HSPB1 (Hsa)
- hsp-25 (SHSP domain-containing protein): implicated via orthology, IEA based on HSPB1 (Hsa)
- hsp-12.1 (SHSP domain-containing protein): implicated via orthology, IEA based on HSPB1 (Hsa)
- hsp-12.2 (Heat shock protein Hsp-12.2): implicated via orthology, IEA based on HSPB1 (Hsa)
